Organism: Mus musculus
Source: miEAA, miRTarBase mature

microRNAs (4):
- mmu-miR-181a-5p
- mmu-miR-124-3p
- mmu-miR-9-5p
- mmu-miR-190a-5p

microRNA set: Ctdsp1
